GO term: regulation of intracellular protein transport
Species: Candida albicans SC5314
Database: Gene Ontology annotations
Description: Any process that modulates the frequency, rate or extent of the directed movement of proteins within cells.
Identifier: GO:0033157
Parent terms: is a regulation of intracellular transport; is a regulation of protein transport
Regulates: regulates intracellular protein transport
Child terms with annotated genes: regulation of protein import into nucleus (4); regulation of protein export from nucleus (6); positive regulation of intracellular protein transport (9); negative regulation of intracellular protein transport (1)
Aspect: biological process
Evidence codes: IEA electronic annotation

Genes annotated directly (1):
- CDC42 (Rho family GTPase): acts upstream of or within, IEA

Further genes annotated to more specific terms (10):
BCY1, CAALFM_C702780WA, CDC28, CDC5, HOG1, RAS1, RNA1, SHA3, SKY1, TPK2
